plasma membrane lactate transport
Sus scrofa, Gene Ontology annotations

The directed movement of lactate across a plasma membrane.

Identifier: GO:0035879
Synonyms: lactate plasma membrane transport
Parent terms: is a lactate transmembrane transport
Aspect: biological process
Evidence codes: IBA biological aspect of ancestor

Genes annotated directly (2):
- SLC16A7 (solute carrier family 16 member 7): involved in, IBA
- LOC100156854 (monocarboxylate transporter 1): involved in, IBA
